Organism: Homo sapiens
Source: Harmonizome dataset CTD Gene-Chemical Interactions
Set type: chemical
Association: gene-chemical associations by manual literature curation
Measurement: association by literature curation

Genes (16):
ABCC1, ACHE, AR, CYP1A1, CYP1A2, CYP2B6, CYP2C9, CYP2E1, CYP3A4, FAAH, LCAT, MGLL, NCEH1, NR1I2, SLC22A2, SLC22A6

Gene list: Fenitrothion
An organic thiophosphate that is O,O-dimethyl O-phenyl phosphorothioate substituted by a methyl group at position 3 and a nitro group at position 4. (Chemical Entities of Biological Interest Ontology, CHEBI_34757)
Link: http://ctdbase.org/detail.go?type=chem&acc=D005278
